PMC2712453__F6
Homo sapiens, Harmonizome dataset PFOCR Pathway Figure Associations 2024

TLR-mediated innate immune signaling pathway (Pathway Figure Optical Character Recognition, )

Study: PMC2712453
Link: https://pfocr.wikipathways.org/figures/PMC2712453__F6.html
Set type: pathway
Association: protein-pathway associations extracted from figures in published literature
Measurement: association by literature curation

Genes (32):
- IL6ST (interleukin 6 cytokine family signal transducer)
- CD8A (CD8 subunit alpha)
- IL10RA (interleukin 10 receptor subunit alpha)
- LCK (LCK proto-oncogene, Src family tyrosine kinase)
- TLR8 (toll like receptor 8)
- IFNB1 (interferon beta 1)
- TLR10 (toll like receptor 10)
- TLR5 (toll like receptor 5)
- JAK1 (Janus kinase 1)
- TNFRSF1A (TNF receptor superfamily member 1A)
- IL10 (interleukin 10)
- CD80 (CD80 molecule)
- TLR7 (toll like receptor 7)
- IL1A (interleukin 1 alpha)
- TNF (tumor necrosis factor)
- IL1RAP (interleukin 1 receptor accessory protein)
- IFNG (interferon gamma)
- TLR6 (toll like receptor 6)
- TLR1 (toll like receptor 1)
- TLR3 (toll like receptor 3)
- JAK2 (Janus kinase 2)
- HLA-A (major histocompatibility complex, class I, A)
- TLR9 (toll like receptor 9)
- SYK (spleen associated tyrosine kinase)
- FADD (Fas associated via death domain)
- TLR4 (toll like receptor 4)
- MYD88 (MYD88 innate immune signal transduction adaptor)
- TLR2 (toll like receptor 2)
- IL6 (interleukin 6)
- IL1R1 (interleukin 1 receptor type 1)
- FAS (Fas cell surface death receptor)
- IFNAR1 (interferon alpha and beta receptor subunit 1)
